meiotic spindle
Candida parapsilosis CDC317, Gene Ontology annotations

A spindle that forms as part of meiosis. Several proteins, such as budding yeast Spo21p, fission yeast Spo2 and Spo13, and C. elegans mei-1, localize specifically to the meiotic spindle and are absent from the mitotic spindle.

Identifier: GO:0072687
Parent terms: is a spindle
Child terms with annotated genes: meiotic spindle pole (4); meiotic spindle midzone (1)
Aspect: cellular component
Evidence codes: IEA electronic annotation

Genes annotated directly: located in, IEA (4):
- CDC28 (cyclin-dependent serine/threonine-protein kinase)
- CDC5 (polo kinase)
- CLB2 (B-type cyclin)
- IPL1 (aurora kinase)

Further genes annotated to more specific terms (3):
SEC8, YPT31, CPAR2_201560
